Organism: Homo sapiens
Source: Enrichr library Rummagene transcription factors
Set type: gene sets mined from supplementary tables of open-access papers
Resource: https://rummagene.com/

Genes (1349):
AARD, ABCA1, ABCA6, ABCA8, ABCA9, ABCB1, ABCC9, ABI3, ABI3BP, ACSS3, ACTA2, ACTC1, ACTG2, ACTN1, ADAM19, ADAM23, ADAM33, ADAMTS1, ADAMTS10, ADAMTS16, ADAMTS3, ADAMTS8, ADAMTSL1, ADAMTSL3, ADAP2,
ADARB1, ADCY2, ADCY4, ADCY5, ADCY9, ADCYAP1, ADCYAP1R1, ADD1, ADGRB1, ADGRB3, ADGRD1, ADGRF5, ADGRL2, ADGRL4, ADH1A, ADH1B, ADH1C, ADHFE1, ADPRH, AFAP1, AFF3, AGPAT4, AGTR1, AHNAK2, AKAP12,
AKAP6, AMOTL1, AMPH, ANGPT1, ANGPTL1, ANGPTL7, ANK2, ANKDD1A, ANKRD35, ANKRD44, ANKRD53, ANKRD6, ANKRD65, ANTXR2, AOC3, AOX1, AP1M1, AP1S2, APBB1, APLNR, APOD, APOLD1, AR, ARHGAP10, ARHGAP15,
ARHGAP20, ARHGAP22, ARHGAP23, ARHGAP24, ARHGAP25, ARHGAP29, ARHGAP30, ARHGEF15, ARHGEF17, ARHGEF25, ARHGEF26, ARHGEF6, ARL10, ARL4D, ARMCX1, ARMCX2, ARMCX4, ARMCX5-GPRASP2, ASB2, ASB5, ASPA, ATF7, ATL1, ATP1A2, ATP1B2,
ATP2B4, ATP6V1G2, ATP8B4, ATXN1, AVPR1A, AVPR2, B3GNT9, BACE1, BACH2, BAG2, BARX1, BASP1, BCHE, BCL2, BCL6, BEND5, BEND6, BEST1, BEX4, BHLHE22, BHMT2, BMERB1, BMPER, BMX, BNC2,
BOC, BTBD19, BTK, C1QTNF1, C1QTNF2, C1QTNF3, C1QTNF4, C1QTNF7, C1RL, C3, C3AR1, C4A, C4B, C4B_2, C7, CA5B, CACNA1C, CACNA1H, CACNA2D1, CACNA2D3, CACNB2, CADM3, CALCOCO1, CALCRL, CALD1,
CAMK1D, CAMK4, CAND2, CAP2, CARTPT, CASP12, CASQ2, CASS4, CAV1, CAVIN2, CAVIN3, CBFA2T3, CBX6, CBX7, CC2D2A, CCDC102A, CCDC136, CCDC3, CCDC50, CCDC69, CCDC8, CCDC89, CCIN, CCL11, CCL13,
CCL19, CCL2, CCL21, CCL8, CCM2L, CCN1, CCN3, CCN5, CCR1, CCR2, CCR4, CD109, CD163, CD1D, CD300LB, CD302, CD33, CD34, CD36, CD37, CD81, CD84, CD93, CD99L2, CDC42EP3,
CDH19, CDH5, CDH6, CDK15, CDO1, CDON, CELF2, CEP112, CEP68, CFD, CFH, CFL2, CFP, CGNL1, CH25H, CHN1, CHRDL1, CHRDL2, CHRM2, CHRNA3, CHST15, CHST3, CILP, CITED2, CLDN11,
CLDN5, CLEC10A, CLEC14A, CLEC1A, CLEC3B, CLIC4, CLIP3, CLIP4, CLMP, CLSTN3, CMA1, CMKLR1, CMTM5, CMYA5, CNKSR2, CNN1, CNN3, CNR1, CNRIP1, CNTN1, CNTN2, CNTN4, CNTNAP1, COL14A1, COL15A1,
COL4A4, COL6A1, COLEC12, COLQ, COPZ2, CORO2B, COX7A1, CPA3, CPE, CPEB1, CPED1, CPNE2, CPQ, CPT1C, CPXM2, CREBRF, CRIM1, CRLF1, CRTAC1, CRTAP, CRTC3, CRYAB, CRYBB1, CSF1, CSF1R,
CSF2RB, CSPG4, CSRP1, CSRP2, CTIF, CTSF, CTSG, CTSO, CXCL12, CXCR4, CYB5R3, CYP1B1, CYP2U1, CYP7B1, CYRIA, CYS1, CYSLTR1, CYTH3, CYTH4, CYTL1, CYYR1, DAAM2, DACT3, DAPK3, DCLK1,
DCLK2, DENND2A, DES, DGKI, DHH, DIP2C, DIPK1A, DIPK2B, DISC1, DIXDC1, DLG2, DLG4, DMD, DMGDH, DMPK, DNAAF9, DNAJB4, DNAJB5, DNAJC18, DOCK10, DOCK11, DOCK4, DOK6, DPEP2, DPT,
DPYSL2, DPYSL4, DSE, DSEL, DTNA, DTX1, DTX3, DUSP1, DUSP26, DUSP3, DYNC2H1, DYNLT5, DYSF, DZIP1, EBF1, EBF2, EBF3, EBF4, ECRG4, ECSCR, EDA2R, EDIL3, EDNRB, EFHD1, EFS,
EHD2, EHD3, EID1, EID3, ELK3, ELMO1, ELOVL4, ELOVL5, EMCN, EML1, EMP3, ENG, ENPP2, EOGT, EPAS1, EPB41L3, EPHA3, EPHA7, EPM2A, ESAM, ESR1, EVI2A, EVI2B, EVL, F13A1,
F2RL2, F2RL3, F8, FABP4, FAM107A, FAM110B, FAM110D, FAM124A, FAM124B, FAM13C, FAM162B, FAM167B, FAM171B, FAM20C, FAM228B, FAM229B, FAM43B, FAM78A, FAT3, FAT4, FAXDC2, FBLN7, FBXL22, FBXO32, FCER1A,
FCGR2A, FCGR2B, FCGR2C, FCHSD2, FCN1, FCN2, FERMT2, FEZ1, FGD1, FGF1, FGF10, FGF14, FGF2, FGL2, FGR, FHL1, FHL3, FHL5, FHOD3, FIGN, FILIP1, FILIP1L, FLI1, FLNA, FLNC,
FLRT2, FLT3LG, FMNL1, FMO1, FMO2, FNBP1, FNDC5, FOXF1, FOXF2, FOXN3, FOXP2, FPR2, FPR3, FREM1, FRMD4A, FRMD6, FRRS1L, FRZB, FXYD1, FXYD6, FXYD6P3, FYN, FZD4, FZD7, GAB3,
GALNT16, GALNT17, GAP43, GAPT, GAS6, GASK1A, GDF10, GDF6, GFRA1, GFRA2, GGTA1, GHR, GIMAP1, GIMAP4, GIMAP6, GIMAP7, GIMAP8, GIPC3, GJA1, GJA4, GJA5, GJC1, GLI3, GLIPR1, GLIPR2,
GLIS1, GLP2R, GLRB, GNAI1, GNAL, GNAO1, GNG11, GNG2, GNG7, GPBAR1, GPIHBP1, GPM6A, GPM6B, GPR135, GPR146, GPR155, GPR161, GPR162, GPR183, GPR20, GPR34, GPR4, GPR88, GPRASP1, GPRASP2,
GPX3, GPX7, GREB1, GREM2, GRIA1, GRID1, GRIK5, GSN, GSTM1, GSTM5, GUCY1A2, GYPC, HACD4, HAND2, HAS1, HCFC2, HCLS1, HDGFL3, HDX, HECTD2, HEY2, HGF, HIGD1B, HMCN2, HOOK3,
HOXA4, HOXD8, HPGDS, HRC, HRH2, HS3ST3A1, HSD17B6, HSPA12A, HSPA12B, HSPA2, HSPB2, HSPB6, HSPB7, HSPB8, HSPG2, HTR2A, HVCN1, HYAL2, ICAM2, IFFO1, IGF1, IGFBP3, IGFBP4, IGFBP6, IGIP,
IHO1, IKZF1, IL10RA, IL16, IL17B, IL33, IL34, IL3RA, IL6ST, ILK, INAFM1, INAFM2, INKA1, INKA2, INMT, INSYN1, IQSEC3, IRAG1, IRF2BPL, ISL1, ITGA1, ITGA5, ITGA7, ITGA8, ITGA9,
ITGAM, ITGB2, ITGB3, ITIH3, ITIH5, ITM2A, ITPKB, ITPR1, ITPRIP, JAKMIP2, JAM2, JAML, JAZF1, JCAD, JDP2, JPH2, KANK2, KANK3, KATNAL1, KCNA5, KCNB1, KCND1, KCNIP1, KCNJ8, KCNK2,
KCNK3, KCNMA1, KCNMB1, KCNN3, KCNS2, KCNS3, KCNT2, KCTD10, KCTD12, KCTD15, KCTD7, KDR, KERA, KIAA0408, KIAA0825, KIAA1614, KIF3C, KIRREL3, KIT, KL, KLF10, KLF12, KLF17, KLF7, KLF9,
KLHDC8B, KLHL29, KLHL38, KLHL4, KLHL5, LAIR1, LAIR2, LAMB1, LAMB2, LAPTM5, LARP6, LCA5, LCN6, LDB2, LDB3, LDLRAD2, LDLRAD4, LDOC1, LEPR, LGALS1, LGI2, LGI4, LHFPL2, LHX6, LILRA1,
LILRA2, LILRA3, LILRA4, LILRA6, LILRB1, LILRB2, LILRB5, LIMS2, LINGO3, LIX1L, LMO2, LMO3, LMOD1, LPAR1, LPAR4, LPP, LRCH2, LRFN5, LRP1, LRRC18, LRRC25, LRRC4B, LRRC4C, LRRC8C, LRRK2,
LRRN2, LSAMP, LSP1, LTBP3, LTBP4, LURAP1, LY86, LY96, LYL1, LYVE1, MACF1, MAFB, MAGEE1, MAGEL2, MAGI2, MAMDC2, MAMLD1, MAN1C1, MAP1B, MAP3K12, MAP3K20, MAP3K3, MAP6, MAP7D1, MAP7D3,
MAP9, MAPK10, MAPK11, MAPRE2, MARCHF2, MCAM, MCC, MCTP1, MDFIC, MDGA1, MEF2A, MEF2C, MEF2D, MEIS1, MEOX1, MEOX2, METTL24, MFAP4, MFNG, MICAL2, MICU3, MID2, MILR1, MITF, MKX,
MMP23B, MMRN1, MMRN2, MNDA, MOB3A, MPDZ, MPEG1, MPPED2, MRGPRF, MS4A2, MS4A4A, MS4A4E, MS4A6A, MS4A6E, MS4A7, MSRB3, MTCL2, MUSK, MXRA7, MYADM, MYCT1, MYH11, MYL9, MYLK, MYO1F,
MYO5A, MYOC, MYOCD, MYOM1, MYOZ3, NACAD, NACC2, NAP1L2, NAP1L3, NAP1L5, NATD1, NAV3, NBEA, NCALD, NCAM1, NCAM2, NCKAP1L, NCKAP5L, NCS1, NECAB1, NEGR1, NEURL1B, NEXMIF, NEXN, NFASC,
NFATC4, NFIA, NFIC, NFIX, NGF, NGFR, NHLRC4, NHSL2, NIBAN1, NID1, NIPSNAP3A, NIPSNAP3B, NKAPL, NKX3-2, NLGN1, NLGN2, NLGN3, NLRP1, NLRP3, NMUR1, NOD1, NOG, NOS3, NOTCH4, NOVA1,
NOVA2, NPAS3, NPR1, NPR2, NPR3, NPTX1, NPTXR, NR2F2, NR3C1, NR4A3, NRIP2, NRK, NRROS, NRXN1, NRXN2, NRXN3, NTN1, NTRK1, NTRK3, NUDT10, NUDT11, NXN, NXPE3, NXPH3, OGN,
OLFM1, OLFML2A, OMD, OSMR, OSTM1, OTUD7A, P2RX7, P2RY14, PABPC4L, PABPC5, PALD1, PALLD, PALMD, PAPLN, PARD3B, PARVA, PARVG, PBX1, PBX3, PBXIP1, PCBP3, PCDH10, PCDH17, PCDH18, PCDH7,
PCDH9, PCDHB10, PCDHB11, PCDHB12, PCDHB15, PCDHB4, PCDHB7, PCDHB9, PCDHGA2, PCDHGA3, PCDHGA5, PCDHGA9, PCDHGB7, PCDHGC3, PDCD1LG2, PDE1B, PDE1C, PDE2A, PDE3A, PDE4B, PDE5A, PDE7B, PDE8B, PDGFRA, PDGFRL,
PDK4, PDLIM4, PDLIM7, PDZD4, PDZRN3, PDZRN4, PEAK1, PEAR1, PECAM1, PEG3, PENK, PER1, PGM5, PGR, PHACTR1, PHF21A, PHLDA3, PHLDB2, PHYHIP, PI16, PIANP, PIEZO2, PIK3IP1, PIK3R5, PIK3R6,
PINK1, PIP4K2A, PIP4P2, PIP5K1C, PJA2, PKD1, PKIA, PKIG, PKNOX2, PLA2G4C, PLA2G5, PLAC9, PLCL1, PLD4, PLEKHG2, PLEKHO1, PLIN4, PLN, PLP1, PLPP1, PLPP3, PLPP7, PLPPR2, PLVAP, PLXNA4,
PMP2, PNMA8A, PNMA8B, PNRC1, POPDC1, POPDC2, POU6F1, PPFIA2, PPM1F, PPM1K, PPM1M, PPP1R12B, PPP1R12C, PPP1R14A, PPP1R16B, PPP1R18, PPP1R3C, PRAM1, PRCD, PRCP, PRDM8, PREX1, PREX2, PRG4, PRICKLE1,
PRICKLE2, PRIMA1, PRKACB, PRKAR2B, PRKCB, PRKCH, PRKG1, PRKN, PRMT2, PRND, PRNP, PRPH2, PRSS23, PRUNE2, PRX, PSD, PTCH2, PTGDR, PTGDS, PTGER1, PTGFR, PTGIR, PTH1R, PTN, PTPN14,
PTPN5, PTPRB, PTX3, PURA, PURG, PYGM, PYGO1, PYHIN1, RAB12, RAB23, RAB8B, RAB9B, RADIL, RAI2, RAMP2, RAMP3, RARB, RASD2, RASGRF2, RASGRP2, RASGRP4, RASIP1, RASSF2, RASSF8, RBFOX2,
RBM24, RBMS1, RBMS3, RBP7, RBPMS, RBPMS2, RCAN2, RCSD1, RCVRN, RDX, REEP1, REEP2, REM1, RERG, RFLNB, RFTN2, RGL1, RGMA, RGMB, RGS1, RGS2, RGS5, RGS7BP, RGS9, RHOB,
RHOJ, RHOQ, RILPL1, RIN3, RIPOR1, RNASE6, RNF122, RNF150, RNF180, RNF217, RNLS, ROBO1, ROBO4, ROR2, RORA, RORB, RPS6KA2, RRAD, RSPO1, RSPO2, RSPO3, RTL3, RTL5, RTL8A, RTL8B,
RTL8C, RTN1, RUNX1T1, RUSC2, S1PR1, S1PR2, SALL2, SAMD11, SAMD14, SAMD4A, SCARA3, SCARF1, SCG2, SCHIP1, SCIMP, SCN2B, SCN4B, SCN7A, SCRG1, SCUBE2, SDC3, SELENOM, SELL, SELP, SEMA3G,
SEMA4C, SEMA5B, SEMA6B, SEMA6C, SEPTIN5, SEPTIN6, SERPINE2, SESN3, SETBP1, SFMBT2, SFRP1, SGCA, SGCB, SGCD, SGCE, SGTB, SH2B3, SH2D3C, SH3BGRL, SH3BP5, SHANK1, SHANK3, SHC4, SHE, SHISA3,
SHISAL1, SHROOM4, SIGLEC6, SIRPA, SIX2, SKI, SLA, SLC16A2, SLC22A17, SLC2A4, SLC35F1, SLC45A1, SLC8A1, SLC9A9, SLCO1C1, SLCO2A1, SLIT3, SLITRK5, SMAD9, SMARCD3, SMIM10L1, SMIM3, SMO, SMPD1, SMTN,
SMYD1, SNCA, SNRK, SNRPN, SNURF, SNX18, SNX29, SNX29P2, SOBP, SOCS5, SOD3, SORBS1, SORCS1, SORCS2, SOX17, SOX18, SOX5, SPARCL1, SPART, SPEG, SPI1, SPON1, SPRY1, SRGN, SRPX,
SSBP2, SSC5D, SSH1, SSPN, ST3GAL3, ST6GAL2, ST8SIA1, ST8SIA4, STAB1, STARD13, STARD8, STARD9, STAT5B, STEAP4, STING1, STMN2, STOM, STON1, STON1-GTF2A1L, STUM, STX11, STX2, SULT1C3, SULT1C4, SUSD5,
SV2A, SV2B, SVEP1, SVIL, SYNC, SYNE1, SYNE3, SYNM, SYNPO, SYNPO2, SYPL2, SYT15, SYT15B, TACC1, TACR1, TACR2, TAGLN, TAL1, TAMALIN, TASL, TBC1D1, TBC1D19, TBC1D9, TBCEL, TBX2,
TBXA2R, TCEAL3, TCEAL5, TCEAL7, TCF21, TCF7L1, TCP11L1, TDRP, TEAD1, TECTA, TEK, TENM3, TGFB1, TGFB1I1, TGFBR1, TGFBR2, TGFBR3, THBD, THSD1, THSD7A, THSD7B, TIPE3, TLL1, TLN1, TLR4,
TLR7, TM6SF1, TMCC2, TMEM100, TMEM121, TMEM130, TMEM132E, TMEM200C, TMEM240, TMEM252, TMEM255A, TMEM255B, TMEM273, TMEM35A, TMEM43, TMEM59L, TMEM71, TMEM88, TMOD1, TMOD2, TMTC1, TNC, TNFSF12, TNFSF12-TNFSF13, TNFSF8,
TNN, TNRC6C, TNS1, TNS2, TNXA, TNXB, TOR1AIP1, TOX2, TPBGL, TPM1, TPM2, TPO, TPSAB1, TPSB2, TRABD2B, TRAK2, TRAM1L1, TREM2, TRIL, TRIM6, TRO, TRPC1, TRPC4, TRPC6, TRPS1,
TSC22D3, TSHZ1, TSHZ2, TSPAN11, TSPAN18, TSPAN2, TSPYL2, TTBK2, TTC28, TTC7B, TTLL11, TTLL7, TTYH2, TUB, TUBB6, TUSC3, TWIST2, TWSG1, TXLNB, TXNIP, TYRP1, UBE2E2, UCHL1, UNC5C, USHBP1,
USP51, UTRN, VAMP2, VAMP5, VCAM1, VCL, VIP, VIPR2, VPS35L, VWF, WAS, WDR86, WFDC1, WIPF1, WLS, WNT2B, WNT9A, WNT9B, WSCD1, WTIP, YPEL4, ZBTB16, ZBTB20, ZBTB4, ZBTB47,
ZCCHC12, ZCCHC18, ZDHHC15, ZEB1, ZFHX3, ZFHX4, ZFP28, ZFPM2, ZKSCAN7, ZNF25, ZNF354C, ZNF362, ZNF366, ZNF436, ZNF454, ZNF467, ZNF471, ZNF532, ZNF582, ZNF667, ZNF852, ZNF853, ZSCAN18, ZYX

Gene list: PMC8567138-Table 2.xlsx-Sheet1-IGFBP5 AND IGFBP7 NOT IGFBP3 NR4A2
Study: PMC8567138
